Organism: Mus musculus (genes given as human orthologs)
Source: Harmonizome dataset MPO Gene-Phenotype Associations
Set type: phenotype
Association: gene-phenotype associations from phenotyping studies of knockout mice
Measurement: association by various assays depending on phenotype

Genes (13):
- BANK1 (B cell scaffold protein with ankyrin repeats 1)
- BECN1 (beclin 1)
- FCAMR (Fc alpha and mu receptor)
- MAPKAPK2 (MAPK activated protein kinase 2)
- NCOA3 (nuclear receptor coactivator 3)
- PKN1 (protein kinase N1)
- PTPN22 (protein tyrosine phosphatase non-receptor type 22)
- RGS13 (regulator of G protein signaling 13)
- SCARF1 (scavenger receptor class F member 1)
- TNFRSF13B (TNF receptor superfamily member 13B)
- TNFRSF21 (TNF receptor superfamily member 21)
- TNFSF13 (TNF superfamily member 13)
- TYROBP (transmembrane immune signaling adaptor TYROBP)

Gene set: increased spleen germinal center size
greater size of spleen secondary B follicles where rapid B-cell proliferation, somatic hypermutation, and selection for antigen binding occurs (Mammalian Phenotype Ontology, MP_0008483)
Link: http://www.informatics.jax.org/searches/Phat.cgi?id=MP:0008483
